# Creutzfeldt-Jakob disease

Organism: Homo sapiens
Source: DisGeNET, curated associations
Class: Disease or Syndrome

Associated genes (13):
- PRNP (prion protein (Kanno blood group)): score 1.00; CTD, GENOMICS_ENGLAND, ORPHANET, UNIPROT; 13 papers
- ALDH1A1 (aldehyde dehydrogenase 1 family member A1): score 0.30; CTD; 1 papers
- HLA-DQB1 (major histocompatibility complex, class II, DQ beta 1): score 0.30; CTD; 0 papers
- KLRC2 (killer cell lectin like receptor C2): score 0.30; CTD; 1 papers
- TUBB2A (tubulin beta 2A class IIa): score 0.30; CTD; 1 papers
- H4C4 (H4 clustered histone 4): score 0.30; CTD; 1 papers
- ATF6 (activating transcription factor 6): score 0.30; CTD; 1 papers
- SRD5A3 (steroid 5 alpha-reductase 3): score 0.30; CTD; 1 papers
- CPED1 (cadherin like and PC-esterase domain containing 1): score 0.30; CTD; 1 papers
- MSL3B (MSL complex subunit 3B): score 0.30; CTD; 1 papers
- KRT73 (keratin 73): score 0.30; CTD; 1 papers
- SNORA16B (small nucleolar RNA, H/ACA box 16B): score 0.30; CTD; 1 papers
- SNORD3A (small nucleolar RNA, C/D box 3A): score 0.30; CTD; 1 papers

UMLS: C0022336
